Organism: Homo sapiens
Source: DrugCentral

Targets (7):
- AMN (amnion associated transmembrane protein): unclassified
- MMAA (metabolism of cobalamin associated A): enzyme
- MMAB (metabolism of cobalamin associated B): enzyme
- MTR (5-methyltetrahydrofolate-homocysteine methyltransferase): enzyme
- MTRR (5-methyltetrahydrofolate-homocysteine methyltransferase reductase): enzyme
- TCN1 (transcobalamin 1): secreted
- TCN2 (transcobalamin 2): secreted

Compound: cyanocobalamin
